ROCK2 (Rho associated coiled-coil containing protein kinase 2)
Homo sapiens, KEA3, mentha library

Content: binding partners from mentha

Interacting proteins (31):
LAMP1, FBXO42, CDKN3, MTA2, LMNA, CDC5L, SPHK1, CYLD, STAU1, STK16, NUCLEOLIN, WASHC5, DNAJB11, WASHC2A, PPP1R14B, IKBKE, ZW10, NFKBIA, LZTFL1, KSR2, SNW1, LRPAP1, MAGEC1, ELAVL1, NTRK1,
ROCK1, SNU13, GPHN, RHOA, POLR1C, MYL2
